Organism: Homo sapiens
Source: DisGeNET, curated associations
Class: Disease or Syndrome

Associated genes (8):
- IGF1 (insulin like growth factor 1): score 0.30; CTD; 1 papers
- MAT1A (methionine adenosyltransferase 1A): score 0.30; CTD; 1 papers
- MBP (myelin basic protein): score 0.30; CTD; 1 papers
- MOG (myelin oligodendrocyte glycoprotein): score 0.30; CTD; 2 papers
- PMP22 (peripheral myelin protein 22): score 0.30; CTD; 1 papers
- PRRX1 (paired related homeobox 1): score 0.30; CTD; 1 papers
- TP53 (tumor protein p53): score 0.30; CTD; 1 papers
- SIRT1 (sirtuin 1): score 0.30; CTD; 1 papers

Disease: Clinically Isolated Syndrome, CNS Demyelinating
UMLS: C2350037
